Organism: Rattus norvegicus
Source: miEAA, miRWalk GO mature

microRNAs (10):
- rno-miR-128-3p
- rno-miR-146a-5p
- rno-miR-24-3p
- rno-miR-290
- rno-miR-298-5p
- rno-miR-29a-3p
- rno-miR-29b-3p
- rno-miR-29c-3p
- rno-miR-30a-5p
- rno-miR-497-5p

microRNA set: GO0070044 synaptobrevin 2 snap 25 syntaxin 1a complex
